# VDR (vitamin D receptor)

Organism: Homo sapiens
Source: ChEA3 tissue library, innate immunity
Content: genes co-expressed with the factor in samples of this tissue

Co-expressed genes (300):
DPP9, FURIN, PNPLA6, CLEC4A, KCTD17, MYO1C, ADAMTSL4, UNC13D, EHBP1L1, CISH, TOR4A, FMNL1, APOBR, CREBL2, MINK1, ZNF710, NIBAN2, AP2A1, PLD2, PDE4A, QSOX1, CD226, PITPNM1, PPM1M, SPINT2,
SPR, GCSHP4, KCNK6, IL13RA1, SPINT1, SIRPA, ZBTB7B, LRP10, AP2M1, RELT, MAOA, SLC12A9, TSC22D4, SPI1, ARRB2, CSNK1G2, FHOD1, CSRP1, PLIN3, SSH3, GMIP, NECAP2, PITPNA, ESRRA, SREBF1,
ADPGK, SLC49A4, ADAM8, RUNX1, HOMER2, DNM2, GSN, SH3BP1, MAPKAPK3, HPS5, CAMTA2, MOB3B, CD86, GNAI2, CSF2RA, POU5F1P3, CXCL16, IQSEC2, RAB31, VPS37C, CYP2S1, WIPF1, CHFR, NAGPA, TAPT1,
TMEM273, KIAA1671, TSKS, GNA15, KCNK13, RAPGEF1, GASK1A, CENPBD1P, DUOXA1, TRAPPC14, ARL6IP5, MRC1, CLEC7A, ARHGAP31, MMP25, SNX33, ZBTB46, STAT6, ASAP1, TRAPPC12, SNX8, CARD9, STAC, PFN1, ST3GAL2,
CSF2RB, CD1B, DENND1B, SUFU, TRABD2A, TMEM102, RP11-136C24.3, TMEM45B, TFE3, PHETA2, MAP1S, NR1H2, PGAP6, HCK, SMARCD2, NUDT19P3, DCAF15, MOCOS, PIGZ, ATOSB, PRKCD, ARPC1B, SSH1, UGP2, ACE,
TMEM236, BMAL2, ALOX15, PICALM, C8orf82, ARPC2, ABCC3, AQP3, EML3, PROCR, CLIC2, ETV6, MICAL2, FFAR4, CD74, FCER2, DUOX1, CORO1B, CMTM6, CASP9, CD1A, PPM1F, PTPRE, AUH, TTC7A,
RASSF4, CD1E, SLC16A3, POLD1, ITPRIPL1, RHO, ATF6B, IMPDH1, ZDHHC18, CTNNAL1, SLC27A3, RRP1B, SLA, DUOXA2, CNPPD1, SLC3A2, PACSIN2, WDFY4, FKBP1B, SLC9A5, ST3GAL1, MYO1F, TRPV1, PDCD1LG2, AVPI1,
FLII, RFXAP, ATXN1, ANXA11, STXBP2, ARHGAP18, VPS11, MAP3K11, STRADA, QPRT, BCKDK, CHST11, ESPNL, WBP2, CCDC88B, GRK3, PIP4P1, PPP1R12C, SCARF1, SIGLEC10, TACSTD2, CXCL5, RAB43, PLAU, HBEGF,
AGPAT3, HR, VAC14, C1orf115, MBOAT7, DNAH3, RAB35, FGD5, FBXO9, CTNS, WNT5B, TSPAN15, CHPF2, PI4K2A, NPR1, GALNT18, KIAA2013, SLC11A1, FZD2, NEU3, TYK2, BMAL1, MAN1C1, TMEM165, SLC43A2,
FOXJ2, SPN, CPT2, MYH9, CES4A, TIFAB, DBNDD2, MAP3K6, PLCB2, ZNF707, VASH1, PTAFR, PPP1R18, ILRUN, PRAG1, GPR157, TPRG1, CDC37, DSE, ATP1B3, WDR1, GJD3, SETD3, ARHGAP10, PXN,
RP11-805F19.4, FAM89B, MVP, IKZF4, SLC4A2, IKBKB, GPT, RBMS2, PELI3, HLA-DRB1, ICOSLG, CD53, FOXQ1, WWP2, SLC30A4, TAL1, IL17RB, MOB3A, RNPEP, NCOR2, NCKAP5L, GNB2, DAPK1, SLC25A30, VASP,
EFHD2, TGFA, TRAF7, MFSD6, CLEC10A, B3GNT5, EMILIN2, BCL6, NXPH3, MED25, RUFY4, SIPA1, CSF1R, SLX4, ZSWIM4, PHETA1, DUOX2, STK24P1, OSTF1, TAX1BP3, CYP4F35P, CYTIP, RAP1A, RHBDD2, CLDN1
